Organism: Homo sapiens
Source: Gene Ontology annotations
Aspect: molecular function
Evidence codes: EXP inferred from experiment; IBA biological aspect of ancestor; IDA direct assay; IEA electronic annotation; IMP mutant phenotype; NAS non-traceable author statement

Genes annotated directly (8):
- NAALAD2 (N-acetylated alpha-linked acidic dipeptidase 2): enables, NAS PMID:10085079
- DPP9 (dipeptidyl peptidase 9): enables, EXP PMID:12662155; EXP PMID:16475979; IDA PMID:19667070; EXP PMID:29382749; 7 more
- FAP (fibroblast activation protein alpha): enables, EXP PMID:10347120; IDA PMID:10593948; EXP PMID:16175601; EXP PMID:16223769; 9 more
- DPP7 (dipeptidyl peptidase 7): enables, IEA
- DPP3 (dipeptidyl peptidase 3): enables, IDA PMID:10387075; EXP PMID:11209758; EXP PMID:1515063; EXP PMID:3233187; 3 more
- DPP4 (dipeptidyl peptidase 4): enables, IDA PMID:10593948; IDA PMID:14684150; IDA PMID:16651416; IDA PMID:17549790; 3 more
- CTSC (cathepsin C): enables, EXP PMID:1586157; IEA
- DPP8 (dipeptidyl peptidase 8): enables, NAS PMID:11012666; EXP PMID:12534281; EXP PMID:12662155; EXP PMID:15039077; 9 more

Shown not to apply (2):
- DPP10 (dipeptidyl peptidase like 10): enables, IDA PMID:12662155
- DPP6 (dipeptidyl peptidase like 6): enables, IDA PMID:8103397

GO term: dipeptidyl-peptidase activity
Catalysis of the hydrolysis of N-terminal dipeptides from a polypeptide chain.
Identifier: GO:0008239
Parent terms: is a exopeptidase activity
